ZXDC (Homo sapiens): relations recorded in curated interaction databases

ZXDC interacts with APP (BioGRID) [PMID 21832049]; ATXN1 (IntAct/BioGRID) [PMID 23275563, 32814053]; BAG6 (IntAct) [PMID 32814053]; CBR4 (IntAct/BioGRID) [PMID 32296183]; CIITA (IntAct/HPRD) [PMID 16600381, 17493635]; CUL1 (BioGRID) [PMID 35813202]; DNALI1 (IntAct) [PMID 32814053]; FBXO38 (BioGRID) [PMID 30804394, 35813202]; HSPB1 (IntAct) [PMID 32814053]; HTT (IntAct) [PMID 32814053]; IRAK1 (BioGRID) [PMID 24981860]; JTB (IntAct/BioGRID) [PMID 21900206]; KIF1B (IntAct) [PMID 32814053]; KLF11 (IntAct) [PMID 32814053]; MEPE (IntAct/BioGRID) [PMID 32296183]; MTDH (BioGRID) [PMID 22199357]; NOTCH2 (BioGRID) [PMID 33961781]; NR1H2 (BioGRID/HPRD) [PMID 15604093]; NR1H3 (BIND/BioGRID) [PMID 15604093]; NXF1 (BioGRID) [PMID 22658674]; PKM (IntAct) [PMID 24606918]; POGZ (IntAct/BioGRID) [PMID 25416956, 29892012, 32296183]; PRKAA2 (BioGRID) [PMID 24981860]; PRKAG1 (BioGRID) [PMID 24981860]; PRPS1 (IntAct) [PMID 32814053].
ZXDC interacts with PSEN2 (IntAct) [PMID 32814053]; RNF11 (IntAct) [PMID 32814053]; RORA (BioGRID/HPRD) [PMID 15604093]; SH3GL2 (IntAct/BioGRID) [PMID 21900206]; SMN1 (IntAct/BioGRID) [PMID 21900206]; SMN2 (IntAct/BioGRID) [PMID 21900206]; SMYD2 (IntAct/BioGRID) [PMID 24981860]; SOD1 (IntAct) [PMID 32814053]; SUOX (IntAct/BioGRID) [PMID 32296183]; TK1 (IntAct/BioGRID) [PMID 21900206]; TOP3B (BioGRID) [PMID 35748872]; TTR (IntAct) [PMID 32814053]; VIRMA (BioGRID) [PMID 29507755]; WDR5 (IntAct/BioGRID) [PMID 25416956, 26186194, 27705803, 28514442, 29892012, 32296183 and 1 more]; WFS1 (IntAct) [PMID 32814053]; YTHDC1 (BioGRID) [PMID 34048709]; ZMYND19 (IntAct/BioGRID) [PMID 32296183]; ZNF16 (IntAct) [PMID 21874239]; ZXDA (IntAct) [PMID 17493635].